Organism: Macaca mulatta
Source: Gene Ontology annotations
Aspect: biological process
Evidence codes: IEA electronic annotation

Genes annotated directly (2):
- MAPK8IP1 (mitogen-activated protein kinase 8 interacting protein 1): involved in, IEA
- IRF1 (interferon regulatory factor 1): involved in, IEA

Further genes annotated to more specific terms (3):
- MAMU-E (major histocompatibility complex, class I, E)
- PTPN22 (protein tyrosine phosphatase non-receptor type 22)
- VSIR (V-set immunoregulatory receptor)

GO term: regulation of CD8-positive, alpha-beta T cell proliferation
Any process that modulates the frequency, rate or extent of CD8-positive, alpha-beta T cell proliferation.
Identifier: GO:2000564
Parent terms: is a regulation of alpha-beta T cell proliferation; is a regulation of CD8-positive, alpha-beta T cell activation
Regulates: regulates CD8-positive, alpha-beta T cell proliferation
Child terms with annotated genes: negative regulation of CD8-positive, alpha-beta T cell proliferation (1); positive regulation of CD8-positive, alpha-beta T cell proliferation (2)
